Gene set: metal ion homeostasis (GO:0055065)
Species: Drosophila melanogaster
Database: FlyEnrichr library GO Biological Process 2018
Set type: genes annotated to a Gene Ontology biological process

Genes (18):
- ATP7 (ATP7)
- CG10413 (uncharacterized protein)
- CG12773 (uncharacterized protein)
- CG5989 (uncharacterized protein)
- Cib2 (Calcium and integrin binding family member 2)
- kcc (kazachoc)
- Letm1 (Leucine zipper and EF-hand containing transmembrane protein 1)
- MTF-1 (Metal response element-binding Transcription Factor-1)
- MtnA (Metallothionein A)
- MtnB (Metallothionein B)
- MtnC (Metallothionein C)
- MtnD (Metallothionein D)
- Mvl (Malvolio)
- Ncc69 (sodium chloride cotransporter 69)
- NKCC (sodium potassium chloride cotransporter)
- Nmdar1 (NMDA receptor 1)
- Shawn (shawn)
- Trpm (Transient receptor potential cation channel, subfamily M)
